# KLF15 (KLF transcription factor 15) (part 4 of 5)

Organism: Homo sapiens
Source: UniBind robust binding sites
Method: ChIP-seq peaks with a well-placed motif match, within 1000 bases of a transcription start site; from most of the collection's experiments

Genes with a site, most supported first, continued:
GPCPD1, CHGB, TRMT6, MCM8, ENSG00000286235, TMX4, ENSG00000229766, PLCB4, PAK5, ANKEF1, AL354824.1, MKKS, AL050403.2, BTBD3, ISM1, ESF1, NDUFAF5, SEL1L2, MACROD2, KIF16B, PCSK2, AL359511.3, DSTN, RRBP1, SNX5,
MGME1, ZNF133, DZANK1, POLR3F, RBBP9, SEC23B, DTD1, RIN2, AL121761.1, INSM1, RALGAPA2, KIZ, XRN2, AL117332.1, NKX2-2, ENSG00000289431, LOC284788, FOXA2, THBD, NXT1, LINC01431, GZF1, NAPB, CST3, CST2,
CST5, SYNDIG1, ACSS1, ENTPD6, ABHD12, GINS1, NINL, NANP, ZNF337-AS1, ZNF337, ENSG00000226465, ENSG00000227195, MIR663A, HM13-AS1, ID1, ENSG00000289875, MIR3193, BCL2L1, FOXS1, PDRG1, XKR7, CCM2L, ENSG00000226239, POFUT1, PLAGL2,
ASXL1, NOL4L, COMMD7, ENSG00000285382, DNMT3B, MAPRE1, CDK5RAP1, ENSG00000288878, SNTA1, CBFA2T2, NECAB3, AL121906.1, E2F1, PXMP4, ZNF341, LOC124904890, CHMP4B, ZNF341-AS1, RALY, RALY-AS1, AHCY, DYNLRB1, PIGU, TP53INP2, NCOA6,
GGT7, ACSS2, MYH7B, GSS, TRPC4AP, PROCR, MMP24OS, ENSG00000235214, EIF6, GDF5, CEP250, ERGIC3, SPAG4, CPNE1, RBM12, RBM39, ENSG00000289872, PHF20, SCAND1, AL035420.1, NORAD, EPB41L1, DLGAP4, TGIF2, DLGAP4-AS1,
TGIF2-RAB5IF, DSN1, MTCL2, SAMHD1, RBL1, AL136172.1, SRC, BLCAP, AL109614.1, CTNNBL1, VSTM2L, TGM2, SNHG11, ARHGAP40, ACTR5, PPP1R16B, SACK1D, DHX35, ENSG00000261431, AL023803.3, LINC01370, MAFB, TOP1, PLCG1, PLCG1-AS1,
ZHX3, LPIN3, CHD6, L3MBTL1, IFT52, Z98752.4, MYBL2, TOX2, OSER1, OSER1-DT, MIR3646, TTPAL, SERINC3, PKIG, ADA, CCN5, AL118522.1, YWHAB, AL008725.1, PABPC1L, TOMM34, STK4, STK4-DT, SDC4, SYS1,
SYS1-DBNDD2, DBNDD2, WFDC2, TNNC2, SNX21, ACOT8, ZSWIM3, CTSA, NEURL2, PLTP, PCIF1, AL162458.1, ZNF335, SLC12A5-AS1, CD40, SLC35H1, LOC124904917, ELMO2, ZNF334, EYA2, ENSG00000289895, NCOA3, LINC00494, AL137078.1, PREX1,
ARFGEF2, CSE1L, CSE1L-DT, STAU1, ZNFX1, ZFAS1, SNORD12C, ENSG00000274760, ENSG00000277830, KCNB1, SLC9A8, RNF114, PEDS1-UBE2V1, PEDS1, AL161937.1, LINC01275, CEBPB, CEBPB-AS1, LINC01271, PTPN1, PARD6B, ADNP, ADNP-AS1, KCNG1, ZFP64,
TSHZ2, ZNF217, CYP24A1, PFDN4, MIMS2, RTF2, TFAP2C, BMP7, LOC112268270, RBM38, PMEPA1, NKILA, RAB22A, ENSG00000291067, STX16, STX16-NPEPL1, GNAS-AS1, ENSG00000274491, ENSG00000275069, GNAS, NELFCD, ENSG00000285091, ATP5F1E, ENSG00000289837, PHACTR3,
PPP1R3D, FAM217B, MIR1257, TAF4, LOC105372705, LSM14B, PSMA7, SS18L1, HRH3, ENSG00000130703, ADRM1, LAMA5, CABLES2, RBBP8NL, LOC105372710, ENSG00000174403, MIR1-1HG, ENSG00000273812, ENSG00000289634, SLCO4A1, AL357033.1, LINC00659, OGFR, TCFL5, DIDO1,
GID8, BHLHE23, MIR124-3, YTHDF1, NKAIN4, FLJ16779, CHRNA4, LOC100130587, KCNQ2, EEF1A2, PPDPF, FNDC11, HELZ2, STMN3, TNFRSF6B, SLC2A4RG, TPD52L2, ENSG00000268858, ENSG00000290226, DNAJC5, MIR647, MIR1914, PRPF6, SOX18, TCEA2,
OPRL1, RGS19, LKAAEAR1, PCMTD2, LOC102724023, ENSG00000286146, RBM11, HSPA13, NRIP1, USP25, ENSG00000226580, CXADR, BTG3, NCAM2, MRPL39, JAM2, ATP5PF, GABPA, ADAMTS1, HEMK2, LTN1, USP16, AF129075.2, CCT8, ENSG00000156273,
TIAM1, TIAM1-AS1, SOD1, ENSG00000234509, SCAF4, HUNK, MIS18A, URB1, ENSG00000256073, EVA1C, CFAP298, CFAP298-TCP10L, SYNJ1, PAXBP1-AS1, PAXBP1, EPCIP-AS1, OLIG2, OLIG1, AP000282.1, IFNAR2, IFNAR2-IL10RB, ENSG00000223799, IL10RB, IFNAR1, ENSG00000289238,
IFNGR2, ENSG00000289939, TMEM50B, DNAJC28, GART, SON, DONSON, ITSN1, CRYZL1, SLC5A3, MRPS6, ENSG00000272657, RCAN1, ENSG00000288711, SETD4, ENSG00000236677, CBR1, ENSG00000289001, ENSG00000226054, CBR3, CBR3-AS1, DOP1B, MORC3, AP000692.2, CHAF1B,
SIM2, HLCS, HLCS-AS1, TTC3, PIGP, VPS26C, AP001412.1, DYRK1A, AP001437.1, AP001437.2, KCNJ6, ERG, ETS2, ENSG00000205622, PSMG1, AF129408.1, HMGN1, GET1, GET1-SH3BGR, SH3BGR, BACE2, MIR3197, MX1, ENSG00000184012, ENSG00000227702,
RIPK4, ENSG00000289513, PRDM15, C2CD2, ABCG1, RSPH1, RSPH1-DT, AP001626.1, AP001628.2, NDUFV3, PKNOX1, PDXK, CSTB, RRP1, ENSG00000289546, AGPAT3, TRAPPC10, GATD3, DNMT3L, PFKL, CFAP410, AP001062.2, LRRC3, LRRC3-DT, ENSG00000289857,
ENSG00000228709, SUMO3, PTTG1IP, ENSG00000289009, SLX9, LINC01547, LINC00163, ADARB1, SSR4P1, POFUT2, ENSG00000223768, ENSG00000273796, COL18A1, SLC19A1, ENSG00000288885, AL133493.2, PCBP3, LOC101928796, ENSG00000289224, COL6A2, ENSG00000227438, LSS, MCM3AP-AS1, AP001469.3, MCM3AP,
YBEY, C21orf58, PCNT, DIP2A, ENSG00000289421, S100B, PRMT2, ENSG00000289511, IL17RA, TMEM121B, LINC01664, HDHD5, HDHD5-AS1, ADA2, CECR2, BID, MICAL3, PEX26, AC016027.1, ENSG00000288683, TMEM191B, DGCR5, DGCR2, AC004471.1, ESS2,
SLC25A1, CLTCL1, ENSG00000287146, HIRA, MRPL40, UFD1-AS1, C22orf39, UFD1, CDC45, TBX1, GNB1L, RTL10, ENSG00000289960, COMT, TXNRD2, ARVCF, TRMT2A, RANBP1, ZDHHC8, LINC00896, RTN4R, PRODHLP, DGCR6L, AC007663.3, ZNF74,
KLHL22, MED15, TMEM191A, SNAP29, PI4KA, CRKL, ENSG00000285314, THAP7, THAP7-AS1, P2RX6, ENSG00000284130, TMEM191C, UBE2L3, YDJC, ENSG00000284630, PPIL2, YPEL1, MAPK1, TOP3B, IGLV1-47, IGLV1-44, ZNF280B, PRAME, PRAME-AS, BCR,
BCRP8, ZDHHC8BP, ENSG00000234928, ZNF70, CHCHD10, SMARCB1, DERL3, MIF, CABIN1, SUSD2, SPECC1L, ENSG00000215464, SPECC1L-ADORA2A, ADORA2A, AP000355.1, SNRPD3, GUCD1, GGT1, LRRC75B, SGSM1, KIAA1671, LOC105372969, ENSG00000285690, IGLL3P, GRK3,
GRK3-AS1, HPS4, SRRD, TPST2, MIAT, ENSG00000226912, ENSG00000278404, Z99774.1, MIATNB, ENSG00000275942, ENSG00000276991, AL020994.3, PITPNB, TTC28-AS1, ENSG00000277460, TTC28, HSCB, CHEK2, ZNRF3, ZNRF3-AS1, KREMEN1, GAS2L1, RASL10A, AP1B1, ENSG00000290778,
NEFH, THOC5, NIPSNAP1, ZMAT5, UQCR10, ASCC2, MTMR3, LIF-AS1, LIF, LIF-AS2, CASTOR1, TBC1D10A, SF3A1, CCDC157, RNF215, PES1, SLC35E4, DUSP18, MORC2, TUG1, SMTN, SELENOM, INPP5J, PLA2G3, RNF185,
MIR3928, LIMK2, PATZ1, ENSG00000213888, DRG1, EIF4ENIF1, AL096701.4, SFI1, PISD, PRR14L, DEPDC5, YWHAH, ENSG00000230866, RFPL2, RTCB, FBXO7, SYN3, LARGE1, LARGE1-AS1, HMGXB4, TOM1, AL008635.1, Z82244.1, HMOX1, MCM5,
RASD2, RBFOX2, Z95114.4, MIR6819, MYH9, MYH9-DT, AL022313.2, TXN2, FOXRED2, EIF3D, IFT27, MPST, TST, ENSG00000287236, KCTD17, C1QTNF6, RAC2, MFNG, CARD10, CDC42EP1, GGA1, SH3BP1, ENSG00000285304, PDXP-DT, PDXP,
LGALS1, ENSG00000100101, NOL12, TRIOBP, GCAT, ANKRD54, MIR658, MICALL1, PLA2G6, MAFF, CSNK1E, ENSG00000291015, TPTEP2-CSNK1E, KCNJ4, KDELR3, DMC1, JOSD1, GTPBP1, SUN2, DNAL4, NPTXR, APOBEC3B, APOBEC3C, ENSG00000284554, APOBEC3F,
AL031590.1, LOC124905119, SYNGR1, TAB1, MIEF1, ATF4, RPS19BP1, TNRC6B, ENSG00000261202, ADSL, ENSG00000284431, SGSM3, MRTFA, SLC25A17, ST13, XPNPEP3, RBX1, L3MBTL2, RANGAP1, ZC3H7B, TEF, ACO2, TOB2, ENSG00000289841, PHF5A,
POLR3H, PMM1, DESI1, XRCC6, CCDC134, SREBF2, SHISA8, TNFRSF13C, CENPM, SMIM45, SEPTIN3, NAGA, Z99716.2, SMDT1, NDUFA6, NDUFA6-DT, AL021878.2, TCF20, ENSG00000182057, LINC01315, SERHL, RRP7A, SERHL2, RRP7BP, POLDIP3,
Z93241.1, RNU12, CYB5R3, A4GALT, ENSG00000274717, ARFGAP3, PACSIN2, TTLL1, BIK, TTLL12, SCUBE1-AS2, SCUBE1-AS1, SCUBE1, SULT4A1, PNPLA3, SAMM50, RTL6, PRR5, PRR5-ARHGAP8, ARHGAP8, KIAA0930, SIRAL2, SMC1B, RIBC2, FBLN1,
ATXN10, LOC107985535, LOC124905134, ENSG00000182257, ENSG00000241990, AL121672.3, ENSG00000197182, PPARA, TTC38, TRMU, CELSR1, ENSG00000288754, CERK, TBC1D22A, TRCR1, MIR3667HG, ZBED4, ALG12, CRELD2, BX539320.1, PIM3, MIR6821, PANX2, TRABD, SELENOO,
TRABD-AS1, TUBGCP6, ENSG00000288871, MAPK12, MAPK11, CR559946.1, PPP6R2, SBF1, NCAPH2, LMF2, SCO2, KLHDC7B, SYCE3, CHKB, CHKB-DT, MAPK8IP2, ARSA, ENSG00000289244, AC000050.1, ENSG00000251322, TRNT1, CRBN, LRRN1, SETMAR, ITPR1,
ITPR1-DT, BHLHE40, ARL8B, EDEM1, AC026202.2, AC026202.3, LMCD1, ENSG00000227110, RAD18, THUMPD3, AC026191.1, SETD5, THUMPD3-AS1, MTMR14, BRPF1, OGG1, TADA3, ARPC4, ARPC4-TTLL3, RPUSD3, JAGN1, IL17RC, ENSG00000288550, CRELD1, AC022007.1,
VHL, TATDN2, ENSG00000272410, ENSG00000289763, SEC13, SLC6A11, ATG7, AC022001.3, TAMM41, PPARG, TSEN2, MKRN2, CAND2, RPL32, IQSEC1, HDAC11, HDAC11-AS1, FBLN2, CHCHD4, TMEM43, XPC, LSM3, SLC6A6, NR2C2, FGD5-AS1,
RBSN, ENSG00000289750, CAPN7, COL6A4P1, SH3BP5, EAF1, METTL6, HACL1, BTD, ANKRD28, AC090945.1, DPH3, OXNAD1, RFTN1, LINC00690, TBC1D5, LOC105376975, SATB1, RAB5A, EFHB, KAT2B, SGO1, ENSG00000231304, UBE2E2, UBE2E2-DT,
UBE2E1, ENSG00000223791, RPL15, NKIRAS1, NR1D2, THRB, ENSG00000228791, RARB, TOP2B, MIR4442, NGLY1, OXSM, SLC4A7, CMC1, AZI2, ZCWPW2, ENSG00000283563, STT3B, ENSG00000288926, OSBPL10, ZNF860, GPD1L, CMTM8, AC097639.1, CMTM7,
CMTM6, DYNC1LI1, CNOT10, GLB1, TMPPE, CRTAP, SUSD5, FBXL2, LOC124909362, UBP1, PDCD6IP, PDCD6IP-DT, STAC, DCLK3, MLH1, EPM2AIP1, LRRFIP2, ENSG00000290046, PLCD1, ACAA1, OXSR1, XYLB, ACVR2B, ACVR2B-AS1, WDR48,
SCN11A, GORASP1, TTC21A, CSRNP1, AC092053.2, LOC105377035, SLC25A38, AC104850.2, MYRIP, EIF1B, ENTPD3-AS1, ENSG00000223797, ZNF621, CTNNB1, ULK4, TRAK1, CCK, AC018358.1, VIPR1, SS18L2, SEC22C, ENSG00000289558, NKTR, HHATL, HHATL-AS1,
HIGD1A, ENSG00000280571, ANO10, AC006058.3, TCAIM, AC104187.1, ZNF445, ENSG00000186448, ENSG00000233509, ZNF501, KIAA1143, KIF15, EXOSC7, ZDHHC3, TMEM158, LARS2, LIMD1, SACM1L, ENSG00000230530, FYCO1, ENSG00000288717, ALS2CL, TMIE, CCDC12, NBEAL2,
SETD2, ENSG00000227398, PTPN23, PTPN23-DT, SCAP, ELP6, CSPG5, SMARCC1, MAP4, CDC25A, CCDC51, TMA7, ENSG00000164053, AC134772.1, SHISA5, PFKFB4, COL7A1, SLC26A6, CELSR3, ENSG00000228350, IP6K2, PRKAR2A, PRKAR2A-AS1, SLC25A20, WDR6,
DALRD3, NDUFAF3, MIR191, IMPDH2, AC137630.3, QRICH1, ENSG00000290315, USP19, LAMB2, CCDC71, KLHDC8B, USP4, GPX1, RHOA, TCTA, ENSG00000290318, NICN1, ENSG00000283189, DAG1, APEH, GMPPB, INKA1, TRAIP, MST1R, AC105935.1,
MON1A, RBM6, SEMA3F, MIR5787, GNAI2, U73169.1, SEMA3B, ENSG00000232352, IFRD2, HYAL3, NAA80, RASSF1, RASSF1-AS1, ZMYND10, NPRL2, CYB561D2, ENSG00000272104, LOC101928965, CACNA2D2, HEMK1, CISH, MAPKAPK3, MANF, ENSG00000288988, RBM15B,
DCAF1, TEX264, LOC124906237, GRM2, PARP3, RRP9, PCBP4, ABHD14B, ABHD14A-ACY1, ABHD14A, ENSG00000272762, ACY1, RPL29, ENSG00000285685, DUSP7, POC1A, TWF2-DT, TWF2, WDR82, GLYCTK, PHF7, BAP1, SEMA3G, UQCC5, STIMATE,
STIMATE-MUSTN1, PRKCD, AC097015.1, TKT, DCP1A, CHDH, IL17RB, SELENOK, ENSG00000289063, CACNA2D3, WNT5A, WNT5A-AS1, ERC2, TASOR, ARHGEF3, AC097358.2, IL17RD, APPL1, HESX1, DENND6A, DENND6A-DT, FLNB, RPP14, HTD2, PDHB,
CFAP20DC, ENSG00000243295, FHIT, ATXN7, SCAANT1, PSMD6, PRICKLE2-AS3, PRICKLE2, PRICKLE2-DT, ADAMTS9-AS2, ADAMTS9, MAGI1, SLC25A26, LRIG1, SUCLG2, SUCLG2-DT, TAFA4, UBA3, MITF, PPP4R2, FAM86DP, LINC02018, ROBO2, GBE1, CADM2,
VGLL3, CGGBP1, ZNF654, LOC128031834, C3orf38, ARL13B, PROS1, CRYBG3, ENSG00000282527, RIOX2, AC026100.1, CLDND1, CLDND1-AS1, CPOX, ST3GAL6, ENSG00000239445, DCBLD2, AC091212.1, ENSG00000184220, TBC1D23, AC129803.1, NIT2, TOMM70, LNP1, TMEM45A,
TFG, SENP7, PCNP, ZBTB11, ZBTB11-AS1, RPL24, ENSG00000244119, NXPE3, NFKBIZ, ALCAM, CBLB, ENSG00000288848, LINC01990, IFT57, CIP2A, DZIP3, NECTIN3, ENSG00000242242, PLCXD2, PHLDB2, C3orf52, ENSG00000283669, SLC35A5, ATG3, GTPBP8,
AC074044.1, RMP64, NEPRO-AS1, BOC, USF3, ATP6V1A, NAA50, GRAMD1C, ZDHHC23, AC128687.2, QTRT2, CCDC191, ZBTB20, AC026341.1, ENSG00000288896, AC092468.1, IGSF11, B4GALT4, ARHGAP31-AS1, TIMMDC1, ENSG00000272662, GSK3B, GSK3B-DT, FSTL1, NDUFB4,
RABL3, GTF2E1, STXBP5L, AC072026.2, GOLGB1, ENSG00000288868, ILDR1, FAM162A, MIX23, KPNA1, LOC107984000, SLC49A4, SEC22A, HACD2, ENSG00000239523, MYLK, KALRN, ITGB5, HEG1, ZNF148, ENSG00000289324, SNX4, OSBPL11, FAM86JP, LINC02614,
AC092903.2, ALG1L1P, SLC41A3, SLC41A3-AS1, LOC124909426, ZXDC, TXNRD3, TPRA1, PODXL2, ABTB1, SEC61A1, RNU2-37P, RUVBL1-AS1, RUVBL1, EEFSEC, GATA2, ENSG00000244300, RPN1, ACAD9, ACAD9-DT, CFAP92, RAB43, CNBP, LOC105374101, HMCES,
AC137695.3, RPL32P3, MBD4, IFT122, PLXND1, TMCC1, TMCC1-DT, FAM86HP, AC097105.1, ATP2C1, NUDT16, NUDT16-DT, DNAJC13, UBA5, ACAD11, NPHP3, NPHP3-AS1, NPHP3-ACAD11, CDV3, TOPBP1, ENSG00000291042, RAB6B, SLCO2A1, AMOTL2, ANAPC13,
CEP63, ENSG00000288700, EPHB1, AC016931.1, PPP2R3A, MSL2, PCCB, STAG1, STAG1-DT, SLC35G2, NCK1, NCK1-DT, LINC01210, DZIP1L, ARMC8, CEP70, FAIM, PIK3CB, MRPS22, RBP1, SLC25A36, SPSB4, RASA2, LRRC78P, RNF7,
ENSG00000285558, ATP1B3, TFDP2, ATR, PCOLCE2, U2SURP, U2SURP-AS1, CHST2, DIPK2A, PLOD2, PLSCR4, HLTF, HLTF-AS1, HPS3, WWTR1, WWTR1-AS1, COMMD2, RNF13, PFN2, TSC22D2, SERP1, EIF2A, SIAH2, ENSG00000289005, MBNL1,
MBNL1-AS1, P2RY1, RAP2B, AC117394.2, ENSG00000289885, ARHGEF26, ARHGEF26-AS1, MME, SLC33A1, ENSG00000284952, LOC105374174, GMPS, SSR3, TIPARP, LINC00886, ENSG00000240875, LINC00881, ENSG00000289409, CCNL1, SHOX2, RSRC1, MLF1, MLF1-DT, MFSD1, AC080013.5,
IQCJ-SCHIP1, IL12A, IFT80, SMC4, TRIM59, TRIM59-IFT80, KPNA4, KRT8P12, PPM1L, ENSG00000260572, NMD3, SPTSSB, PDCD10, SERPINI1, GOLIM4, AC069243.1, TERC, Telomerase-vert, ACTRT3, AC078802.1, SEC62, FHL1P1, GPR160, PHC3, PRKCI,
SKIL, EIF5A2, AC061708.1, TNIK, ENSG00000279673, PLD1, FNDC3B, TBL1XR1, ZMAT3, ZNF639, MFN1, ACTL6A, NDUFB5, MRPL47, ENSG00000288698, USP13, FXR1, DNAJC19, SOX2-OT, SOX2, ENSG00000289435, AC084211.1, ATP11B, ENSG00000240063, DCUN1D1,
MCCC1, LAMP3, B3GNT5, MCF2L2, SNHG33, KLHL24, MAP6D1, ABCC5, EIF2B5, ENSG00000272721, AC131235.3, AP2M1, ABCF3, VWA5B2, ALG3, EEF1AKMT4, EEF1AKMT4-ECE2, CAMK2N2, PSMD2, EIF4G1, FAM131A, POLR2H, THPO, CHRD, MAGEF1,
LOC107986163, VPS8, EHHADH, MIR5588, MAP3K13, TMEM41A, TMEM41A-DT, IGF2BP2, TRA2B, ETV5, DNAJB11, TBCCD1, EIF4A2, AC112907.3, ST6GAL1, RPL39L, LPP, LPP-AS2, TPRG1, ENSG00000234076, IL1RAP, GMNC, CCDC50, FGF12, FGF12-AS2,
MB21D2, OPA1, EEF1A1P23, LINC02026, LOC102724877, ENSG00000289385, LINC02048, ENSG00000214145, ATP13A3, ENSG00000233058, ENSG00000231770, TMEM44, ENSG00000229334, AC046143.2, LSG1, LOC124909475, XXYLT1, ACAP2, PPP1R2, AC069213.1, APOD, SDHAP2, TNK2, ENSG00000289747, SDHAP1,
TFRC, DYNLT2B, TM4SF19-AS1, ENSG00000272741, UBXN7, UBXN7-AS1, RNF168, FBXO45, WDR53, ENSG00000232065, PIGX, CEP19, PAK2, SENP5, ENSG00000289446, NCBP2, NCBP2AS2, PIGZ, MELTF-AS1, MELTF, DLG1, DLG1-AS1, BDH1, RUBCN, LRCH3,
DRC9, LMLN, ZNF721, ABCA11P, TMEM271, NEUID, ATP5ME, MYL5, PCGF3, PCGF3-AS1, ENSG00000289983, CPLX1, DGKQ, IDUA, FGFRL1, ENSG00000273179, CTBP1, CTBP1-DT, MAEA, UVSSA, AC147067.1, FAM53A, SLBP, TACC3, TMEM129,
FGFR3, LETM1, NSD2, NICOL1, ASPNAT, POLN, HAUS3, ENSG00000290263, MXD4, RNF4, FAM193A, TNIP2, SH3BP2, ADD1, SLC75A1, ENSG00000249673, NOP14, GRK4, HTT, HTT-AS, RGS12, FAM86EP, ENSG00000253917, LYAR, ZBTB49,
NSG1, MSX1, STK32B, EVC, CRMP1, WFS1, PPP2R2C, MAN2B2, LINC02481, ENSG00000287331, KIAA0232, TBC1D14, AC097382.3, TADA2B, CFAP184, GRPEL1, ENSG00000245468, PSAPL1, AFAP1, LOC389199, ABLIM2, ENSG00000290015, SH3TC1, HTRA3, ACOX3,
GPR78, CPZ, ENSG00000258507, HMX1, FAM86KP, LOC105369250, FAM86MP, AC105916.1, WDR1, RNA5SP155, ENSG00000289865, ZNF518B, ENSG00000287154, HS3ST1, ENSG00000287778, RAB28, NKX3-2, CPEB2, FBXL5, ZBED11, ENSG00000288606, FGFBP1, QDPR, LAP3, MED28,
MED28-DT, NCAPG, DCAF16, LCORL, SLIT2, ENSG00000250039, ADGRA3, DHX15, PI4K2B, ZCCHC4, ANAPC4, SMIM20, RBPJ, TBC1D19, STIM2, STIM2-AS1, PCDH7, LINC02506, RELL1, PGM2, TBC1D1, AC098680.2, KLF3, ENSG00000231160, FAM114A1,
MIR574, KLHL5, WDR19, ENSG00000249207, RFC1, UGDH, UGDH-AS1, SMIM14, SMIM14-DT, UBE2K, PDS5A, N4BP2, ENSG00000205794, RBM47, APBB2, UCHL1, UCHL1-DT, LIMCH1, ATP8A1, ENSG00000260519, COMMD8, LOC107986277, ATP10D, ENSG00000286294, CORIN,
NFXL1, NIPAL1, CNGA1, TEC, SLAIN2, SLC10A4, OCIAD1, DCUN1D4, SPATA18, SNORA26, DANCR, LOC107986281, MIR4449, AC104066.4, RASL11B, SCFD2, FIP1L1, ENSG00000282278, KIT, KDR, TMEM165, SRD5A3-AS1, CLOCK, ENSG00000272969, NMU,
EXOC1, CEP135, PAICS, PPAT, SPMAP2L, REST, IGFBP7, IGFBP7-AS1, AC111197.1, CENPC, UBA6, UBA6-DT, YTHDC1, UTP3, RUFY3, AC009570.1, GRSF1, MOB1B, MOB1B-AS1, DCK, ADAMTS3, ANKRD17, ANKRD17-DT, RASSF6, CXCL1,
ENSG00000250339, CXCL3, MTHFD2L, AC093677.2, AREG, RCHY1, THAP6, CDKL2, G3BP2, USO1, NAAA, SDAD1, NUP54, ENSG00000286074, SCARB2, FAM47E, STBD1, ENSG00000289515, SOWAHB, SEPTIN11, ENSG00000289586, CCNI, ENSG00000289496, CCNG2, CNOT6L,
ENSG00000289379, MRPL1, FRAS1, BMP2K, BMP2K-DT, PAQR3, ENSG00000249307, PRDM8, PRDM8-AS1, CFAP299, BMP3, RASGEF1B, ENSG00000284516, HNRNPD, ENSG00000272677, HNRNPDL, ENOPH1, TMEM150C, SCD5, SEC31A, THAP9, THAP9-AS1, LIN54, HPSE, ABRAXAS1,
GPAT3, NKX6-1, CDS1, WDFY3, WDFY3-AS2, ARHGAP24, MAPK10, PTPN13, AFF1, C4orf36, KLHL8, PKD2, AC131944.1, ENSG00000289034, ABCG2, PPM1K, PPM1K-DT, HERC5, PYURF, PIGY, PIGY-DT, HERC3, FAM13A, TIGD2, GPRIN3,
SNCA, SNCA-AS1, CCSER1, SMARCAD1, SMARCAD1-DT, PDLIM5, BMPR1B, ENSG00000249599, UNC5C, ENSG00000271474, STPG2, RAP1GDS1, ENSG00000214559, ENSG00000289532, TSPAN5, ENSG00000260641, EIF4E, AC019131.1, METAP1, LAMTOR3, DNAJB14, H2AZ1, ENSG00000245322, PPP3CA, PPP3CA-DT,
MANBA, UBE2D3, ENSG00000246560, CISD2, SLC9B1, CXXC4-AS1, CXXC4, TET2, PPA2, GSTCD, INTS12, PAPSS1, SGMS2, CYP2U1, CYP2U1-AS1, HADH, LEF1, RPL34, RPL34-DT, OSTC, MCUB, CASP6, GAR1, GAR1-DT, PITX2,
AP1AR, ENSG00000260526, TIFA, NEUROG2, NEUROG2-AS1, AC106864.1, ANK2, CAMK2D, UGT8, NDST3, SNHG8, SNORA24, PRSS12, METTL14, METTL14-DT, USP53, ENSG00000178636, PRDM5, QRFPR, ANXA5, CCNA2, TRPC3, TRPC3-AS1, BLTP1, BBS12,
ENSG00000224786, FGF2, AFG2A, NUDT6, SPRY1, ANKRD50, FAT4, AC097462.3, PLK4, MFSD8, ABHD18, LARP1B, PGRMC2, JADE1, ELF2, ENSG00000288785, NDUFC1, NAA15, RAB33B, RAB33B-AS1, ENSG00000145391, MGST2, SCOC, ENSG00000196951, ELMOD2,
TBC1D9, ENSG00000273472, NOAZFP, IL15, USP38, USP38-DT, GAB1, SMARCA5, ENSG00000245112, OTUD4, SMAD1, ENSG00000151611, TMEM184C, ENSG00000251298, ARHGAP10, NR3C2, ENSG00000287292, DCLK2, LRBA-AS1, LRBA, RPS3A, SH3D19, FHIP1A, FHIP1A-DT, GATB,
LINC02273, FBXW7, MIR4453HG, MIR4453, ARFIP1, TIGD4, FHDC1, ENSG00000287642, TRIM2, MND1, TMEM131L, DCHS2, GUCY1B1, PDGFC, ENSG00000250622, TMEM144, PPID, FNIP2, RAPGEF2, FAM218A, TMEM192, KLHL2, MSMO1, PALLD, SH3RF1,
NEK1, CLCN3, HPF1, ENSG00000198948, AADAT, GALNT7, GALNT7-DT, HMGB2, ENSG00000288728, SAP30, SAP30-DT, GLRA3, WDR17, SPATA4, SPCS3, SPCS3-AS1, ENSG00000289149, NEIL3, AGA, AC108169.1, WWC2, WWC2-AS2, CDKN2AIP, ING2, ING2-DT,
STOX2, AC074194.1, LINC02363, IRF2, IRF2-DT, AC099343.4, CASP3, PRIMPOL, CENPU, ACSL1, SLC25A4, SNX25, CFAP97, LRP2BP, ANKRD37, CCDC110, ENSG00000249679, PDLIM3, FAM149A, CYP4V2, FLJ38576, FRG1, FRG1-DT, ENSG00000271307, PLEKHG4B,
SDHA, CCDC127, ENSG00000286001, ENSG00000248925, PDCD6, PDCD6-AHRR, SLC9A3-OT1, ENSG00000225138, TPPP, ENSG00000289088, ZDHHC11B, LOC124906471, BRD9, TRIP13, AC116351.2, SLC12A7, ENSG00000279908, LPCAT1, ENSG00000271119, ENSG00000291055, ICE1, ICE1-DT, MED10, ENSG00000287031, NSUN2,
SRD5A1, TENT4A, ENSG00000205976, ADCY2, LINC02226, MIR4458HG, AC091965.1, LOC100419318, CMBL, MARCHF6, MARCHF6-DT, ANKRD33B, ENSG00000250106, DAP, DAP-DT, CTNND2, DNAH5, OTULINL, OTULIN, OTULIN-DT, ZNF622, ENSG00000289112, RETREG1, AC022113.1, MYO10,
BASP1, BASP1-AS1, H3Y1, PRDM9, C5orf22, DROSHA, PDZD2, GOLPH3, ENSG00000272086, MTMR12, ZFR, SUB1, TARS1, ENSG00000249572, AMACR, ENSG00000289791, RAI14, TTC23L, TTC23L-AS1, RAD1, BRIX1, DNAJC21, SPEF2, SKP2, LMBRD2,
NADK2, CPLANE1, CPLANE1-AS1, NUP155, WDR70, EGFLAM, LIFR, LIFR-AS1, MIR3650, ENSG00000250629, OSMR, ENSG00000249740, RICTOR, ENSG00000289196, DAB2, ENSG00000289699, PTGER4, ENSG00000289540, TTC33, PRKAA1, ENSG00000288911, RPL37, OXCT1, ENSG00000248668, RIMOC1,
FBXO4, GHR, ZBTB35, NIM1K, HMGCS1, TMEM267, AC114956.3, C5orf34, AC114956.1, PAIP1, NNT, ENSG00000248092, EMB, PARP8, ENSG00000289056, PELO, ITGA1, ITGA2, ITGA2-AS1, MOCS2, MOCS2-DT, NDUFS4, ARL15, ENSG00000288957, ENSG00000249069,
SNX18, GPX8, CDC20B, MIR449C, CCNO, CCNO-DT, PLPP1, SLC38A9, IL6ST, IL6ST-DT, MAP3K1, SETD9, MIER3, GPBP1, ENSG00000289152, RAB3C, PDE4D, PDE4D-AS1, DEPDC1B, ENSG00000287434, ELOVL7, ERCC8, NDUFAF2, SMIM15, ENSG00000251279,
ZSWIM6, ENSG00000288936, KIF2A, ENSG00000288643, DIMT1, SHISAL2B, TRIM23, TRAPPC13, SHLD3, NLN, SGTB, ERBIN, ENSG00000269961, LOC105379003, MAST4, PIK3R1, SLC30A5, CCNB1, AC010273.2, CENPH, ENSG00000280187, KGD4, CDK7, AK6, RAD17,
TAF9, MARVELD2, OCLN, GTF2H2C, BDP1, MCCC2, MAP1B, ENSG00000285804, MRPS27, PTCD2, FCHO2, ENSG00000272081, LOC340090, ENSG00000249743, BTF3, ENSG00000272525, ANKRA2, UTP15, ARHGEF28, ENSG00000249293, HEXB, ENC1, NSA2, GFM2, GCNT4,
ANKRD31, CERT1, POLK, POC5, SV2C, ENSG00000248127, IQGAP2, F2RL1, ENSG00000289924, AGGF1, ENSG00000285000, PDE8B, WDR41, TBCA, SCAMP1, SCAMP1-AS1, LHFPL2, ARSB, HOMER1, LOC124901013, TENT2, MTX3, SERINC5, ENSG00000288741, ENSG00000184188,
FAM151B, FAM151B-DT, ANKRD34B, MSH3, DHFR, RASGRF2, ENSG00000251450, ZCCHC9, CKMT2-AS1, SSBP2, ATG10, XRCC4, TMEM167A, VCAN, COX7C, RASA1, ENSG00000289462, TMEM161B, TMEM161B-DT, MEF2C, MEF2C-AS1, CETN3, CETN3-AS1, POLR3G, MBLAC2,
LYSMD3, ADGRV1, AC123595.1, AC123595.2, ARRDC3-AS1, NR2F1-AS1, NR2F1, MIR2277, ENSG00000287180, ARB2A, ARB2A-DT, MCTP1, RFESD, RHOBTB3, ELL2, AC104123.1, CAST, AC009126.1, RGMB, RGMB-AS1, CHD1, ST8SIA4, ENSG00000289912, SLCO4C1, PAM,
GIN1, PPIP5K2, MACIR, NUDT12, FBXL17, ENSG00000286503, ENSG00000272523, ENSG00000289260, PJA2, MAN2A1, SLC25A46, TSLP, WDR36, AC008572.1, CAMK4, STARD4, STARD4-AS1, NREP, ENSG00000224032, SNORA13, EPB41L4A, EPB41L4A-DT, APC, REEP5, DCP2,
MCC, TRIM36, CCDC112, LOC105379130, FEM1C, TMED7, TMED7-TICAM2, CDO1, ATG12, AP3S1, SEMA6A, SEMA6A-AS2, DTWD2, DMXL1, ENSG00000249494, TNFAIP8, HSD17B4, SRFBP1, LOX, SNX2, SNX24, ENSG00000249996, CEP120, CSNK1G3, ENSG00000288766,
AC113398.2, ZNF608, GRAMD2B, ALDH7A1, LMNB1, LMNB1-DT, MARCHF3, SLC12A2, SLC12A2-DT, FBN2, SLC27A6, ISOC1, CHSY3, HINT1, LYRM7, CDC42SE2, RAPGEF6, FNIP1, ENSG00000273217, ENSG00000279584, P4HA2, SLC22A4, SLC22A5, MIR3936HG, IRF1,
RAD50, KIF3A, CCNI2, SEPTIN8, SHROOM1, GDF9, UQCRQ, AFF4, AFF4-DT, ZCCHC10, ENSG00000287054, HSPA4, ENSG00000279691, AC113410.4, C5orf15, VDAC1, AC008608.2, TCF7, PPP2CA, MIR3661, ENSG00000270177, ENSG00000272772, CDKL3, UBE2B, ENSG00000273345,
XTBD1, JADE2, SAR1B, CAMLG, TXNDC15, PCBD2, ENSG00000279799, MTND5P11, PITX1, AC008406.3, NEUROG1, SLC25A48, ENSG00000164616, SMAD5, ENSG00000274934, ENSG00000275646, ENSG00000277524, HNRNPA0, FAM13B, ENSG00000246323, BRD8, CDC23, CDC25C, ENSG00000120709, KDM3B,
REEP2, EGR1, ENSG00000289267, ETF1, ENSG00000289155, HSPA9, CTNNA1, CTNNA1-AS1, SIL1, ENSG00000280987, SNHG4, MATR3, PAIP2, SPATA24, UBE2D2, CXXC5, CXXC5-AS1, PSD2, NRG2, PURA, LOC124900193, ENSG00000254363, CYSTM1, PFDN1, HBEGF,
ANKHD1, ANKHD1-EIF4EBP3, APBB3, SLC35A4, MIR6831, TMCO6, IK, NDUFA2, MIR3655, WDR55, HARS2, HARS1, VTRNA1-1, ENSG00000292256, PCDHAC1, ENSG00000288892, PCDHGA11, DIAPH1, ENSG00000228737, RELL2, HDAC3, ARAP3, ENSG00000289478, PCDH1, DELE1,
RNF14, NDFIP1, LINC01844, ARHGAP26, NR3C1, YIPF5, KCTD16, LARS1, RBM27, RBM27-POU4F3, TCERG1, DPYSL3, JAKMIP2, FBXO38, ENSG00000247199, ADRB2, ABLIM3, AFAP1L1, GRPEL2, ENSG00000285736, PCYOX1L, ENSG00000253618, ENSG00000249669, CSNK1A1, PPARGC1B,
SLC26A2, HMGXB3, TIGD6, ARSI, TCOF1, RPS14, ENSG00000254333, ENSG00000253852, SYNPO, RBM22, SMIM3, TNIP1, ENSG00000289970, ANXA6, AC008641.1, GM2A, FAT2, ATOX1, G3BP1, LOC100652758, MFAP3, FAM114A2, GALNT10, HAND1, LARP1,
CNOT8, FAXDC2, GEMIN5, HAVCR2, MED7, CYFIP2, ENSG00000253653, ADAM19, LSM11, RNF145, AC134043.2, UBLCP1, ENSG00000288764, IL12B, ENSG00000249738, ADRA1B, PWWP2A, C1QTNF2, ZBED8, PTTG1, CCNG1, ENSG00000254186, HMMR, NUDCD2, MAT2B,
ENSG00000253978, WWC1, FBLL1, PANK3, SPDL1, LINC01366, KCNIP1, KCNIP1-AS1, RANBP17, NPM1, MIR3912, FGF18, FBXW11, ENSG00000288799, STK10, UBTD2, SH3PXD2B, NEURL1B, LOC105377730, ENSG00000289170, AC110011.1, ERGIC1, ATP6V0E1, CREBRF, BNIP1,
ENSG00000253172, BOD1, CPEB4, MSX2, HRH2, CEP192P1, AC139493.2, KIAA1191, NOP16, HIGD2A, RNF44, GPRIN1, SNCB, EIF4E1B, TSPAN17, UNC5A, UIMC1, FGFR4, NSD1, MXD3, GRK6, DBN1, PDLIM7, DDX41, B4GALT7,
N4BP3, RMND5B, NHP2, ENSG00000289726, HNRNPAB, PHYKPL, COL23A1, CLK4, ZNF354A, ZNF879, ADAMTS2, AC136628.1, RUFY1, HNRNPH1, CANX, MAML1, MGAT4B, SQSTM1, MRNIP, MRNIP-DT, RNF130, RASGEF1C, MAPK9, MAPK9-DT, GFPT2,
CNOT6, MGAT1, ENSG00000280161, ZFP62, FOXO1B, LINC01962, ENSG00000250222, TRIM7, AC008443.4, TRIM41, MIR4638, ENSG00000233937, DUSP22, ENSG00000287265, EXOC2, ENSG00000271727, FOXQ1, FOXF2, GMDS, GMDS-DT, LINC01600, LINC02521, WRNIP1, SERPINB1, SERPINB6,
LINC01011, NQO2, NQO2-AS1, ENSG00000271361, ENSG00000288612, RIPK1, ENSG00000272277, BPHL, TUBB2A, TUBB2B, PSMG4, SLC22A23, FAM50B, AL138831.2, ENSG00000288904, PRP4K, AL138831.1, ECI2, ECI2-DT, AL136309.4, CDYL, CDYL-AS1, RPP40, LYRM4-AS1, PPP1R3G,
FARS2, LYRM4, AL031123.2, LOC105374901, AL136361.1, RREB1, AL139095.5, SSR1, RIOK1, CAGE1, DSP, DSP-AS1, SNRNP48, TXNDC5, BLOC1S5, BLOC1S5-TXNDC5, EEF1E1, LOC105374910, ENSG00000265818, SLC35B3, ENSG00000285219, TFAP2A-AS2, TFAP2A, GCNT2, PAK1IP1,
C6orf52, TMEM14C, TMEM14B, TMEM14B-DT, ENSG00000272162, MAK, SYCP2L, ELOVL2, ELOVL2-AS1, SMIM13, NEDD9, TMEM170B, AL022724.2, HIVEP1, PHACTR1, GFOD1, SIRT5, NOL7, ENSG00000261071, RANBP9, MCUR1, RNF182, CD83, ENSG00000285639, AL353152.2
